Omg
Mus musculus, miEAA, miRTarBase mature

microRNAs (2):
- mmu-miR-15a-5p
- mmu-miR-30e-5p
